Organism: Homo sapiens
Source: TransmiR v3, ChIP-seq

Level 1: binding at a predicted promoter (90):
hsa-mir-3185 hsa-mir-4251 hsa-mir-365a hsa-mir-4421 hsa-mir-197 hsa-mir-3679 hsa-mir-4784 hsa-mir-548d-2 hsa-mir-4746 hsa-mir-3529 hsa-mir-4771-2 hsa-mir-10393 hsa-mir-125b-1 hsa-mir-6772 hsa-mir-568 hsa-mir-4323 hsa-mir-6730 hsa-mir-449b hsa-mir-7977 hsa-mir-11399 hsa-mir-4793 hsa-mir-6826 hsa-mir-1302-10 hsa-mir-4640 hsa-mir-4522
hsa-mir-1237 hsa-mir-4256 hsa-mir-4531 hsa-mir-4492 hsa-mir-3615 hsa-mir-192 hsa-mir-4796 hsa-mir-153-1 hsa-mir-6828 hsa-mir-371b hsa-mir-6081 hsa-mir-181d hsa-mir-4757 hsa-mir-5708 hsa-mir-6872 hsa-mir-181c hsa-mir-24-1 hsa-mir-6775 hsa-mir-193b hsa-mir-151b hsa-mir-4754 hsa-mir-6859-2 hsa-mir-3184 hsa-mir-548u hsa-mir-4687
hsa-mir-6881 hsa-mir-6784 hsa-mir-1228 hsa-mir-611 hsa-mir-626 hsa-mir-449a hsa-mir-4503 hsa-mir-1258 hsa-mir-10526 hsa-mir-7161 hsa-mir-548ay hsa-mir-10394 hsa-mir-3675 hsa-mir-5787 hsa-mir-486-1 hsa-mir-27b hsa-mir-10398 hsa-mir-12136 hsa-let-7a-2 hsa-mir-6500 hsa-mir-4267 hsa-mir-194-2 hsa-mir-3155a hsa-mir-6845 hsa-mir-12114
hsa-mir-339 hsa-mir-4263 hsa-mir-23b hsa-mir-100 hsa-mir-8070 hsa-mir-1301 hsa-mir-3925 hsa-mir-3678 hsa-mir-7-3 hsa-mir-449c hsa-mir-564 hsa-mir-3200 hsa-mir-9-2 hsa-mir-21 hsa-mir-3686

Level 2: binding at a promoter supported by high-throughput data (68):
hsa-mir-4512, hsa-mir-597, hsa-mir-3680-1, hsa-mir-6855, hsa-mir-544b, hsa-mir-4786, hsa-mir-6862-2, hsa-mir-940, hsa-mir-3677, hsa-mir-6789, hsa-mir-3662, hsa-mir-7111, hsa-mir-4448, hsa-mir-6862-1, hsa-mir-1253, hsa-mir-762, hsa-mir-6133, hsa-mir-3130-2, hsa-mir-5000, hsa-mir-320a, hsa-mir-6848, hsa-mir-6516, hsa-mir-589, hsa-mir-1278, hsa-mir-499a,
hsa-mir-423, hsa-mir-4453, hsa-mir-4642, hsa-mir-3177, hsa-mir-2909, hsa-mir-761, hsa-mir-5001, hsa-mir-2278, hsa-mir-6859-3, hsa-mir-7110, hsa-mir-3115, hsa-mir-6084, hsa-mir-1322, hsa-mir-4782, hsa-mir-6781, hsa-mir-6850, hsa-mir-4485, hsa-mir-3157, hsa-mir-7851, hsa-mir-1227, hsa-mir-4646, hsa-mir-6070, hsa-mir-4720, hsa-mir-6514, hsa-mir-1236,
hsa-mir-6816, hsa-mir-4657, hsa-mir-6878, hsa-mir-1180, hsa-mir-1288, hsa-mir-6748, hsa-mir-943, hsa-mir-4727, hsa-mir-7109, hsa-mir-3684, hsa-mir-5091, hsa-mir-3146, hsa-mir-3140, hsa-mir-4721, hsa-mir-588, hsa-mir-3150a, hsa-mir-548o-2, hsa-mir-4730

Transcription factor: TCF25 (TCF25 ribosome quality control complex subunit)
